PMC3669416-pone.0064838.s005.xls-wTP53-IKBKB IKBKB
Homo sapiens, Enrichr library Rummagene kinases

Study: PMC3669416
Set type: gene sets mined from supplementary tables of open-access papers
Resource: https://rummagene.com/

Genes (216):
CREBBP, TAF1A, SENP3, MEPCE, UCHL1, PSMD4, PRKCA, PSMA3, TP73, RPLP1, FOXO3, PSMD10, TRIM37, BAG2, TRAF1, KRT18, PARD3, SRC, TUBB3, NOP56, RIPK1, CBX7, EP300, PCK1, NEDD8,
MED31, RIPK2, MBIP, FBXW11, UBC, TRAIP, NOTCH1, TK1, CUL1, CUL4A, EHMT1, HNRNPUL1, RCN2, PELP1, TRAF2, CDKN1A, EID1, VIM, FOXO1, TSC22D1, BAZ1B, UBE2I, PCNA, ATM, PRKCB,
RB1, GTF2E1, TUBB2A, RASSF1, ARRB2, PA2G4, CENPA, GNAS, RNF185, HDAC6, NR1H2, POU5F1, HSPA1A, PSMC4, PABPC1, GSK3B, SRSF3, ANP32A, LRIF1, YWHAQ, TRIM28, BTRC, USP2, PML, LUC7L3,
DDB1, ITCH, STUB1, NGFR, YWHAE, SUMO1, HSPA9, NR3C1, STXBP1, UBE2D1, KLC2, MCM2, RAD21, COPS4, DHX15, PSMD1, MAP3K5, ARHGEF2, PIK3R1, PHIP, MLLT3, TP63, CLK2, SMN1, SNAI1,
CTBP1, CALCOCO1, S100A4, PLA2G2A, CDK9, ESR1, MSL3, HSPA8, MDM2, PIN1, MDM4, BIRC2, WDR62, COP1, CSNK1A1, CSNK2B, RPA2, SUMO2, PPP2R1A, ANXA7, CASP2, MTOR, COPS6, PRPF40A, YY1,
CFLAR, IGFBP5, ATRIP, IRF8, MARK2, RPA1, ANP32CP, BAG6, EIF5AL1, RPS6KB1, EEF1G, SETDB1, PPP2R2D, HDAC5, KMT2A, XRCC6, PSMC6, ERBB3, ASF1A, TBP, COPS5, ABL1, HDAC1, CDK4, RPL23,
PSMD2, LAMA4, SRRM1, RPS27A, RNPS1, LUC7L2, BRD4, EIF5A, NDRG1, SMURF1, PRP4K, NEDD4, USP28, PLK1, AKT1, SMN2, MDC1, SFN, SF3B3, UBE2U, PAK1, KHDRBS1, FGFR3, POU5F1B, PSMC1,
AR, RBCK1, YWHAZ, DNAJB11, HIVEP2, MAPK1, CCDC85B, HSP90AA4P, ARRB1, HSP90AA1, MCM3, CDC5L, H2AC20, DOCK7, UCHL5, USP25, C1QBP, TLX3, GTF2F2, SIVA1, INSIG2, SRRM2, TERF1, BCLAF1, PRMT2,
USP8, SMG7, TSC1, KAT8, NCOR1, PABPC3, HSPA4, IKBKB, NPM1, TRADD, YWHAG, RPS7, TNIK, MAPK3, CLK3, PSMD11
